Organism: Caenorhabditis elegans
Source: WormCat

Genes (66):
- strd-1 (STE20-related kinase adapter protein strd-1)
- D2045.7 (non-specific serine/threonine protein kinase)
- nekl-2 (Serine/threonine-protein kinase nekl-2)
- F59E12.3 (Protein kinase domain-containing protein)
- R06A10.4 (Protein kinase domain-containing protein)
- gck-3 (Germinal center kinase 3)
- tag-344 (Protein kinase domain-containing protein)
- C04G2.10 (Protein kinase domain-containing protein)
- nekl-4 (Serine/threonine-protein kinase D1044.8)
- kin-29 (Serine/threonine-protein kinase kin-29)
- mrck-1 (Serine/threonine-protein kinase mrck-1;non-specific serine/threonine protein kinase)
- gck-4 (Protein kinase domain-containing protein)
- chk-1 (Serine/threonine-protein kinase chk-1)
- pink-1 (Serine/threonine-protein kinase pink-1, mitochondrial)
- mig-15 (Serine/threonine-protein kinase mig-15)
- ZK524.4 (SNF-related serine/threonine-protein kinase)
- F36H9.1 (DUF7622 domain-containing protein)
- F52B5.2 (Protein kinase domain-containing protein)
- T07F12.4 (Protein kinase domain-containing protein)
- pik-1 (Pelle-like serine/threonine-protein kinase pik-1)
- Y111B2A.1 (Protein kinase domain-containing protein)
- kin-19 (Casein kinase I isoform alpha)
- sel-5 (Serine/threonine-protein kinase sel-5)
- Y60A3A.16 (non-specific serine/threonine protein kinase)
- riok-2 (Serine/threonine-protein kinase RIO2)
- spk-1 (Serine/threonine-protein kinase spk-1)
- nekl-3 (Serine/threonine-protein kinase nekl-3)
- gck-1 (Germinal center kinase 1;non-specific serine/threonine protein kinase)
- kin-18 (Serine/threonine-protein kinase SULU)
- Y43F8B.2 (GSKIP domain-containing protein)
- nimk-1 (non-specific serine/threonine protein kinase)
- B0198.3 (Protein kinase domain-containing protein)
- AC3.12 (Activin types I and II receptor domain-containing protein;Activin_recp domain-containing protein)
- riok-1 (Serine/threonine-protein kinase RIO1)
- M03C11.1 (Protein kinase domain-containing protein)
- Y39E4B.6 (IK cytokine;Smad nuclear-interacting protein 1)
- prk-1 (Serine/threonine-protein kinase 1)
- C56G2.5 (Protein kinase domain-containing protein)
- prk-2 (Serine/threonine-protein kinase prk-2)
- wts-1 (Serine/threonine-protein kinase WARTS homolog)
- tlk-1 (Protein kinase domain-containing protein;Serine/threonine-protein kinase tousled-like 1)
- sax-1 (Serine/threonine-protein kinase sax-1)
- riok-3 (Serine/threonine-protein kinase RIO3)
- lit-1 (Serine/threonine kinase NLK)
- ikke-1 (Inhibitor of nuclear factor kappa-B kinase epsilon subunit homolog 1)
- Y73B6A.1 (Protein kinase domain-containing protein)
- kin-4 (non-specific serine/threonine protein kinase)
- C27D6.11 (Protein kinase domain-containing protein)
- F25F2.1 (Protein kinase domain-containing protein)
- C55C3.8 (Protein kinase domain-containing protein)
- nekl-1 (non-specific serine/threonine protein kinase)
- par-4 (Serine/threonine-protein kinase par-4)
- Y38H8A.4 (Protein kinase domain-containing protein)
- F59E12.15 (Protein kinase domain-containing protein)
- pkg-2 (Protein kinase domain-containing protein;cGMP-dependent protein kinase)
- C01C4.3 (Protein kinase domain-containing protein;Putative serine/threonine-protein kinase C01C4.3)
- cst-1 (Serine/threonine-protein kinase cst-1 37kDa subunit)
- wnk-1 (Serine/threonine-protein kinase WNK)
- pkn-1 (protein kinase C)
- phkb-1 (Phosphorylase b kinase regulatory subunit)
- spp-19 (Activin_recp domain-containing protein)
- W02B12.12 (Protein kinase domain-containing protein)
- F09A5.2 (Putative tyrosine-protein kinase F09A5.2)
- F52C12.6 (Protein kinase domain-containing protein;non-specific serine/threonine protein kinase)
- pak-2 (Serine/threonine-protein kinase pak-2)
- pak-1 (Serine/threonine-protein kinase pak-1)

Category: Signaling: S/T kinase
